Brain - Cerebellum Male 20-29
Homo sapiens, Enrichr library GTEx Tissues V8 2023

Set type: genes expressed above or below average in a tissue or tissue sample
Resource: https://gtexportal.org/home/

Up-regulated or higher (100):
- PLCH2 (phospholipase C eta 2)
- IGLON5 (IgLON family member 5)
- PPIP5K1 (diphosphoinositol pentakisphosphate kinase 1)
- GALNT9 (polypeptide N-acetylgalactosaminyltransferase 9)
- GNG13 (G protein subunit gamma 13)
- TRIM9 (tripartite motif containing 9)
- GPR83 (G protein-coupled receptor 83)
- CPNE9 (copine family member 9)
- KCNK9 (potassium two pore domain channel subfamily K member 9)
- SBK1 (SH3 domain binding kinase 1)
- BARHL2 (BarH like homeobox 2)
- KCNT1 (potassium sodium-activated channel subfamily T member 1)
- ZIC2 (Zic family zinc finger 2)
- CBLN1 (cerebellin 1 precursor)
- FGF3 (fibroblast growth factor 3)
- LHX1 (LIM homeobox 1)
- OR13A1 (olfactory receptor family 13 subfamily A member 1)
- GRID2IP (Grid2 interacting protein)
- PPFIA4 (PPFI scaffold protein A4)
- MTCL2 (microtubule crosslinking factor 2)
- NRXN2 (neurexin 2)
- EN2 (engrailed homeobox 2)
- CACNA1G (calcium voltage-gated channel subunit alpha1 G)
- SLC6A7 (solute carrier family 6 member 7)
- ACAP3 (ArfGAP with coiled-coil, ankyrin repeat and PH domains 3)
- ZIC1 (Zic family zinc finger 1)
- ZSCAN10 (zinc finger and SCAN domain containing 10)
- SLC8A2 (solute carrier family 8 member A2)
- STRC (stereocilin)
- BARHL1 (BarH like homeobox 1)
- SCN2A (sodium voltage-gated channel alpha subunit 2)
- ALS2 (alsin Rho guanine nucleotide exchange factor ALS2)
- CDH22 (cadherin 22)
- NREP (neuronal regeneration related protein)
- MEGF11 (multiple EGF like domains 11)
- TMEM63C (transmembrane protein 63C)
- PKD1 (polycystin 1, transient receptor potential channel interacting)
- KCNC1 (potassium voltage-gated channel subfamily C member 1)
- MAB21L1 (mab-21 like 1)
- MMP24 (matrix metallopeptidase 24)
- GRIN2C (glutamate ionotropic receptor NMDA type subunit 2C)
- BSPH1 (binder of sperm protein homolog 1)
- CDH15 (cadherin 15)
- CPLX4 (complexin 4)
- ZIC3 (Zic family zinc finger 3)
- IFNL3 (interferon lambda 3)
- XKR7 (XK related 7)
- ADAM11 (ADAM metallopeptidase domain 11)
- TLX3 (T cell leukemia homeobox 3)
- ELAVL3 (ELAV like RNA binding protein 3)
- CACNG2 (calcium voltage-gated channel auxiliary subunit gamma 2)
- ZIC5 (Zic family zinc finger 5)
- SYT12 (synaptotagmin 12)
- SLC22A31 (solute carrier family 22 member 31)
- GABRD (gamma-aminobutyric acid type A receptor subunit delta)
- TMEM145 (transmembrane protein 145)
- CLEC4G (C-type lectin domain family 4 member G)
- SRGAP2 (SLIT-ROBO Rho GTPase activating protein 2)
- HSFY2 (heat shock transcription factor Y-linked 2)
- ZFYVE28 (zinc finger FYVE-type containing 28)
- WSCD2 (WSC domain sialate O sulfotransferase 2)
- PVALB (parvalbumin)
- NEUROD2 (neuronal differentiation 2)
- PPP1R17 (protein phosphatase 1 regulatory subunit 17)
- UNCX (UNC homeobox)
- PRSS51 (serine protease 51)
- TFAP2E (transcription factor AP-2 epsilon)
- TRIM67 (tripartite motif containing 67)
- ZIC4 (Zic family zinc finger 4)
- TENM1 (teneurin transmembrane protein 1)
- FAT2 (FAT atypical cadherin 2)
- SLC13A4 (solute carrier family 13 member 4)
- RAB37 (RAB37, member RAS oncogene family)
- NEUROD1 (neuronal differentiation 1)
- CARMIL3 (capping protein regulator and myosin 1 linker 3)
- CAMKK2 (calcium/calmodulin dependent protein kinase kinase 2)
- SKOR1 (SKI family transcriptional corepressor 1)
- PLK5 (polo like kinase 5 (inactive))
- SRRM4 (serine/arginine repetitive matrix 4)
- CELSR3 (cadherin EGF LAG seven-pass G-type receptor 3)
- TRIM3 (tripartite motif containing 3)
- AKAIN1 (A-kinase anchor inhibitor 1)
- CBLN3 (cerebellin 3 precursor)
- SRRM3 (serine/arginine repetitive matrix 3)
- DHDDS (dehydrodolichyl diphosphate synthase subunit)
- MAMDC4 (MAM domain containing 4)
- TMEM266 (transmembrane protein 266)
- ABCG4 (ATP binding cassette subfamily G member 4)
- PLEKHD1 (pleckstrin homology and coiled-coil domain containing D1)
- PAX6 (paired box 6)
- EGR4 (early growth response 4)
- SLC1A6 (solute carrier family 1 member 6)
- GRID2 (glutamate ionotropic receptor delta type subunit 2)
- KCTD2 (potassium channel tetramerization domain containing 2)
- DAB2IP (DAB2 interacting protein)
- ARHGEF33 (Rho guanine nucleotide exchange factor 33)
- BRICD5 (BRICHOS domain containing 5)
- MADD (MAP kinase activating death domain)
- GRM4 (glutamate metabotropic receptor 4)
- GRIK2 (glutamate ionotropic receptor kainate type subunit 2)
